Retinal Neovascularization
Mus musculus, miEAA, miRWalk Diseases mature

microRNAs (3):
mmu-miR-31-5p mmu-miR-150-5p mmu-miR-184-3p
